# PD227906

Organism: Homo sapiens
Source: Probes & Drugs

Targets (4):
- LMNA (lamin A/C): biochemical pActivity 5.55
- RORC (RAR related orphan receptor C): biochemical pActivity 4.6
- IMPA1 (inositol monophosphatase 1): biochemical pActivity 4.5
- TSHR (thyroid stimulating hormone receptor): biochemical pActivity 4.6
